Cryopyrin (NLPR3) Associated Periodic Syndromes
Homo sapiens, Enrichr library Elsevier Pathway Collection

Set type: genes taking part in a curated pathway
Resource: http://www.transgene.ru/disease-pathways/

Genes (26):
- MAPK8 (mitogen-activated protein kinase 8)
- CTSB (cathepsin B)
- PYCARD (PYD and CARD domain containing)
- MAP3K7 (mitogen-activated protein kinase kinase kinase 7)
- IL33 (interleukin 33)
- TIRAP (TIR domain containing adaptor protein)
- CHUK (component of inhibitor of nuclear factor kappa B kinase complex)
- TICAM1 (TIR domain containing adaptor molecule 1)
- IRAK4 (interleukin 1 receptor associated kinase 4)
- NLRP3 (NLR family pyrin domain containing 3)
- IKBKB (inhibitor of nuclear factor kappa B kinase subunit beta)
- P2RX7 (purinergic receptor P2X 7)
- IKBKG (inhibitor of nuclear factor kappa B kinase regulatory subunit gamma)
- IL6 (interleukin 6)
- IRAK1 (interleukin 1 receptor associated kinase 1)
- CASP1 (caspase 1)
- MAPK14 (mitogen-activated protein kinase 14)
- IL1B (interleukin 1 beta)
- TICAM2 (TIR domain containing adaptor molecule 2)
- TXNIP (thioredoxin interacting protein)
- TRAF6 (TNF receptor associated factor 6)
- TNF (tumor necrosis factor)
- TLR4 (toll like receptor 4)
- IL18 (interleukin 18)
- MYD88 (MYD88 innate immune signal transduction adaptor)
- NFKBIA (NFKB inhibitor alpha)
